Organism: Homo sapiens
Source: Harmonizome
Phenotype-causing gene mutations of human phenotypes from disease knowledgebases

AGPAT2, BLM, BSCL2, FOXL2, PGR (decreased fertility in females)
ABCC6 (medial calcification of large arteries; Calcification, that is, pathological deposition of calcium salts in the tunica media of large (conduit) arteries. (Human Phenotype Ontology, HP_0004966))
TNFRSF1A (abnormality of the fascia; An abnormality of fascia. (Human Phenotype Ontology, HP_0100536))
FLNB, NOG, PTCH1, SIX3, TGIF1 (aplasia/hypoplasia of the nasal septum; Absence or underdevelopment of the nasal septum. (Human Phenotype Ontology, HP_0009935))
EGLN1, EPAS1, GATA1, JAK2, SH2B3, VHL (increased hemoglobin)
CYBA, CYBB, NCF1, NCF2 (cellulitis due to immunodeficiency; The presence of cellulitis (a diffuse inflammation of connective tissue) on the basis of an immunodeficiency. (Human Phenotype Ontology, HP_0003553))
TUBB2B (frontoparietal cortical dysplasia; The presence of developmental dysplasia of the cortex of frontal lobe and the cortex of parietal lobe. (Human Phenotype Ontology, HP_0006930))
AGPAT2, BSCL2 (cystic angiomatosis of bone; Disseminated multifocal hemangiomatous or lymphangiomatous lesions of the skeleton. The lesions are lytic, well-defined, round or oval lesions within the medullary cavity, and they have an intact cortex, and manifest variable peripheral sclerosis and may exhibit endosteal scalloping. (Human Phenotype Ontology, HP_0002833))
APP, IVD, MMUT, PCCA, PCCB (cerebellar hemorrhage; Hemorrhage into the parenchyma of the cerebellum. (Human Phenotype Ontology, HP_0011695))
FOXE1, PAX8 (thyroid agenesis; The congenital absence of the thyroid gland. (Human Phenotype Ontology, HP_0008191))
CHRNA1, CHRNB1, CHRND, CHRNE (intermittent episodes of respiratory insufficiency due to muscle weakness)
VHL (multiple renal cysts; The presence of many cysts in the kidney. (Human Phenotype Ontology, HP_0005562))
CPT2 (long-chain dicarboxylic aciduria)
FLNB, NOG (hypoplastic nasal septum; Underdevelopment of the nasal septum. (Human Phenotype Ontology, HP_0005104))
ADAMTS13 (microangiopathic hemolytic anemia)
GUSB (anterior beaking of lower thoracic vertebrae; Anterior tongue-like protrusions of the lower thoracic vertebral bodies. (Human Phenotype Ontology, HP_0004607))
COL11A1 (wide tufts of distal phalanges)
SOST (facial palsy secondary to cranial hyperostosis; Paralysis of the facial nerves on the basis of overgrowth of the cranial bones causing impingement upon the seventh cranial nerve. (Human Phenotype Ontology, HP_0007285))
FZD4, LRP5 (peripheral retinal avascularization)
CYBA, CYBB (deficiency or absence of cytochrome b(-245))
CAV3 (percussion-induced rapid rolling muscle contractions (pirc))
AMN, CUBN, CBLIF (malabsorption of vitamin b12)
LMBR1 (complete duplication of distal phalanx of the thumb; Complete duplication of the distal phalanx of the thumb. On x-ray two separate bones appear side to side. (Human Phenotype Ontology, HP_0009606))
CBLIF (megaloblastic erythroid hyperplasia)
BCR (ph-positive acute lymphoblastic leukemia)
SHH (abnormality of the midnasal cavity; Abnormality of the midnasal cavity which includes the cavity between the nares and the choanae. (Human Phenotype Ontology, HP_0010641))
CYBA, CYBB, NCF1, NCF2 (decreased activity of nadph oxidase)
KRT5 (mottled pigmentation of the trunk and proximal extremities)
TRPV4 (abnormality of upper limb metaphysis; An anomaly of one or more metaphyses of the arms. (Human Phenotype Ontology, HP_0009809))
CDKN2A (oropharyngeal squamous cell carcinoma; A squamous cell carcinoma that originates in the oropharnyx. (Human Phenotype Ontology, HP_0012182))

Collection: HPO Gene-Disease Associations
